Organism: Sus scrofa
Source: Gene Ontology annotations
Aspect: molecular function
Evidence codes: IBA biological aspect of ancestor; IEA electronic annotation

Genes annotated directly (1):
- FPGT: enables, IBA; IEA

GO term: fucose-1-phosphate guanylyltransferase activity
Catalysis of the reaction: beta-L-fucose 1-phosphate + GTP + H+ = diphosphate + GDP-beta-L-fucose.
Identifier: GO:0047341
Synonyms: GTP:fucose-1-phosphate guanylyltransferase activity
Parent terms: is a guanylyltransferase activity
